CCDC134 (Homo sapiens): relations recorded in curated interaction databases

CCDC134 interacts with CALR3 (BioGRID) [PMID 34079125]; KAT2B (BioGRID) [PMID 22644376]; LRRC59 (BioGRID) [PMID 34079125]; MOCS2 (BioGRID) [PMID 35831314]; MOV10 (BioGRID) [PMID 22658674]; PDIA4 (BioGRID) [PMID 34079125]; PGRMC1 (IntAct/BioGRID) [PMID 32296183]; PTPRN (IntAct/BioGRID) [PMID 32296183]; SEC61B (BioGRID) [PMID 34079125]; SYNE3 (BioGRID) [PMID 34079125]; TADA2A (IntAct/BioGRID) [PMID 22644376]; TADA3 (IntAct/BioGRID) [PMID 22644376]; TCTN1 (IntAct/BioGRID) [PMID 26638075]; TGOLN2 (BioGRID) [PMID 35696571]; TMEM106B (BioGRID) [PMID 33545068]; TRIM25 (BioGRID) [PMID 29117863]; TRIM67 (BioGRID) [PMID 36215168]; UBC (BioGRID) [PMID 16196087]; UBQLN4 (IntAct/BioGRID/HPRD) [PMID 16713569]; VAPA (BioGRID) [PMID 34079125]; VCP (BioGRID) [PMID 23383273]; VIRMA (BioGRID) [PMID 29507755]; YWHAZ (BioGRID) [PMID 35271311]; ZRANB1 (BioGRID) [PMID 35944360].